# WERI-Rb-1

Organism: Homo sapiens
Source: Enrichr library DepMap CRISPR GeneDependency CellLines 2023
Set type: genes whose CRISPR knockout reduces the fitness of a cancer cell line
Resource: https://depmap.org/

Genes (224):
FBLIM1, VPS37C, FAM229A, RHBDF1, NPB, CEP135, PCNX3, MICOS10, IRS2, DNAJB12, RBM10, GPR37L1, RAC3, CSTF2, DNAJA1, SLX9, CLK2, LAGE3, ACD, ENTREP3, HNRNPA2B1, MEMO1, NAV1, NDUFB4, HK2,
NME2, PDCD6IP, KLHDC8A, MYCN, CEP170, NPEPPS, CEND1, C17orf58, OR8A1, CENPX, TXNRD1, DSTYK, CCDC12, TULP1, ANXA8L1, PSTK, KCNA10, RGP1, MZT2A, MLX, HSPA6, LLPH, BMF, SCNM1, COXFA4,
TRIM61, HAPLN2, GOLGA6D, AOC3, KCTD10, TUBG2, OR6C6, CTAGE9, IKBKG, SLC25A10, PPM1D, KIF14, EDC4, LRRC3C, ZNF91, MT2A, CDC25A, BAP1, TCERG1, WHR1, OR4C46, RTTN, RAB6A, HSF1, ZFAND5,
ZBTB18, ZNF593, PSPC1, ZNF185, UNC50, AP3S1, FAM50A, NFE2L3, NASP, DAP, PEF1, TPGS1, MDM2, OR1D5, C9orf78, MKRN1, HAP1, ENPP7, CPAMD8, PRAMEF18, PLEKHM1, ARL4D, LST1, ASCL5, EMC4,
LDB1, SSBP3, H1-2, KCNJ9, USP18, AKTIP, H2AC8, CEP85, CACNA1S, OR4K1, PPIF, PRUNE1, CEP295, MRPL50, LIN54, KIAA2013, DDN, CSH2, ACAP3, C16orf86, RRP36, KRTAP4-3, USP14, CKS2, LENG1,
KRTAP5-1, MT1G, POC1A, RHEX, RABIF, ISL2, ZNF658, AQP7, PRMT2, ZNF273, CBX1, XRCC2, RANBP1, PSMF1, ERBB2, OTX2, RANBP3, KLHL11, VTI1B, DUSP22, AKR7A3, SEPHS2, SPICE1, IL9R, AMBRA1,
GET1, MXRA7, HNRNPA1L2, OTUD5, MED7, PARD6G, ZIC5, EPOP, C8orf33, LIN9, CTRB2, LRRC37A3, TMEM106A, CITED4, CHAMP1, STAT5A, SHLD2, RNF123, CEP131, ASB6, INS, OR1E2, SLC3A2, HOXD13, UPF3A,
GOLGA6B, RPP25L, RAX, NPM3, CD2BP2, COG4, GET4, PALB2, SCG5, LENG8, REV3L, PGBD2, TEDC2, CPOX, SLC25A38, HSP90AA1, GSDMB, FOXM1, TOX4, CAMLG, SIGLEC11, PLAA, NBPF3, KRTAP10-9, PRDM10,
WRAP73, OR2T27, ZBTB9, NFKBIE, COX11, TUBA1A, SLC16A1, PSME2, TOR2A, CIT, NISCH, VOPP1, NXT1, KIF18B, USE1, PTTG1, SAP130, BRCA2, TMSB10, TKTL1, UBR5, SFR1, SSX5, CRYGD
